# gga-miR-146b-5p

Organism: Gallus gallus
Source: miRDB v6.0
Method: targets predicted by MirTarget, scored from 50 to 100; a score above 80 is most likely real

Predicted targets, score 80 to 90 (40):
AIFM2, ARK2N, BEND4, CDIN1, CEP57, CMTM3, COQ8A, DEGS1, DNAAF9, EDN3, ERCC6L2, FBXW2, FUBP1, GIN1, HIPK3, IKBIP, INO80D, LOC100859020, LOC101751874, LYPD1, MBNL1, MESDC1, MFAP3L, MYPN, MYRIP,
NFATC2, OTUD7A, PRSS12, RALGPS2, RBM15, RFX7, RNF4, RNPC3, SDF2L1, SGCB, SHISA1, SMIM15, SPOCK3, VSTM2A, WNT16

Predicted targets, score 90 to 100 (19):
- LOC101750757 (uncharacterized LOC101750757)
- SYNE3 (spectrin repeat containing nuclear envelope family member)
- REL (REL proto-oncogene, NF-kB subunit)
- NOVA1 (NOVA alternative splicing regulator 1)
- POU1F1 (POU class 1 homeobox 1)
- STRBP (spermatid perinuclear RNA binding protein)
- DOT1L (DOT1 like histone lysine methyltransferase)
- VAMP7 (vesicle associated membrane protein 7)
- ZNF652 (zinc finger protein 652)
- ZNF536 (zinc finger protein 536)
- YOD1 (YOD1 deubiquitinase)
- TPD52L2 (tumor protein D52 like 2)
- HSFX2 (heat shock transcription factor X2)
- ZFYVE1 (zinc finger FYVE-type containing 1)
- CEP97 (centrosomal protein 97)
- F2 (coagulation factor II, thrombin)
- MYSM1 (Myb like, SWIRM and MPN domains 1)
- MMP16 (matrix metallopeptidase 16)
- NAPEPLD (N-acyl phosphatidylethanolamine phospholipase D)

Transcript models since retired from RefSeq, score 80 or more (40):
XM_015299865, XM_015279003, XM_015283194, XM_419527, XM_015292485, XM_004949035, XM_015292490, XM_015283387, XM_015296354, XM_004942018, XM_015285896, XM_015283288, XM_015292487, XM_015285386, XM_015290287, XM_015295808, XM_015292489, XM_015295825, XM_003643687, XM_015277567, XM_015295822, XM_015283388, XM_004938021, XM_015286067, XM_015292486,
XM_015292484, XM_015280091, XM_015279420, XM_015285306, XM_015295800, XM_015285895, XM_015279379, XM_015279004, XM_004938271, XM_015279419, XM_015298388, XM_015279385, XM_015286046, XM_015295814, XM_015283193
